Transcription factor: ZNF623 (zinc finger protein 623)
Species: Homo sapiens
Database: ChEA3 tissue library, osteoblast
Content: genes co-expressed with the factor in samples of this tissue

Co-expressed genes (300):
HECTD1, TRIM13, BRD10, TRAPPC11, SETX, CMTR2, ZNF615, ATAD2B, ZNF81, USP34, UBR2, RBM12B, TRAPPC8, KIDINS220, ZYG11B, MED13, ZNF570, KMT2C, ANKIB1, CDH11, ZBTB10, FRS2, PIKFYVE, ASH1L, ZNF780B,
SMG1, ZC3H11A, ARHGEF12, ATG2B, ZNF624, ZNF491, PHF20L1, UBE4A, ATF2, NCOA2, PLEKHM3, SHPRH, SKIC3, ZNF322, ZMYM4, ANKRD50, ZNF354C, DDI2, LCA5, ZNF148, TNKS, PDZD8, TNKS2, TMCC1, DOP1A,
USP24, ZBTB41, SMAD4, MON2, MAN1A2, CDC42BPA, ZBTB11, UBR5, USP38, BRAF, VPS13D, ZSCAN23, SNX13, FBXL4, ZKSCAN1, MIA3, NOTCH2, VPS13B, RANBP2, ZNF75D, VPS50, SPG11, NUFIP2, ZNF573, ZNF236,
KIF27, RP11-113D6.10, ZNF234, DMXL1, UBN2, FAT4, ATMIN, MED13L, PTAR1, RALGAPA1, MKLN1, MTDH, SNRK, ELK4, TDRD3, ZBTB37, CHD9, MPDZ, TAOK1, KLHL9, N4BP2, ZBTB14, ZNF181, LATS1, ZNF260,
BTBD7, JMY, ZNF708, MIB1, ZZZ3, ZNF566, TTC3, NF1, TBC1D5, PTPN13, CASD1, ACAP2, INO80D, SLC30A7, NSD1, LRRC37A16P, NBPF1, WDR7, SEC31A, TET2, ZFYVE9, USP9X, HMBOX1, PYGO1, ZNF252P,
CLDN18, EFR3A, ZNF12, ZNF638, HYCC2, BLTP1, RAB11FIP1P1, ZNF800, HCFC2, MYO9A, BMPR1A, BRWD1, ZNF436, TOGARAM1, ZFP30, ZNF879, ZNF776, FER, CGGBP1, PLEKHA8, KRIT1, DDX6, CAMSAP2, DSTYK, ZNF510,
CFAP97, ZNF518A, BPTF, ZNF221, ZC2HC1A, S100PBP, SOS2, ZNF621, ZNF417, ZNF737, SENP6, INVS, DENND4C, ARHGAP32, GSK3B, ZRANB1, CPLANE1, DNAJC13, ASB7, CSDE1, CDK13, DSE, SPIN1, ECPAS, ZKSCAN8,
FEM1B, FNDC3B, TASOR, ZXDB, GPBP1L1, LONP2, ZNF594, USP45, ARHGAP12, ZSCAN31, ZNF836, ZNF112, ZNF398, ZNF329, ZNF658, GXYLT2, SIKE1, SCAF11, RESF1, SEL1L, ICE1, TPP2, IARS1, COG3, PDS5A,
IDE, XRN1, COP1, ARB2A, RHOBTB1, EPS15, UBE3A, ZNF613, RNF180, RB1CC1, TASOR2, DCAF17, ATF7IP, GOLM2, SP1, SERAC1, AHR, MAP3K2, ZBTB1, ZSCAN20, HELZ, PRR14L, ZBED6, HERC1, ZNF772,
CSNK1G3, ATM, ZNF780A, PTPRG, URI1, DICER1, NAA30, CEP85L, ZNF197, ARFGEF1, TBCEL, EPC2, LNPEP, RALGAPB, NTAN1P2, PPM1A, HYCC1, ZXDA, THADA, MGA, XPR1, VWA8, ANKRD17, KDM5B, GPC6,
ZNF33A, PALS2, GPATCH2L, STAM2, ZNF132, TMX2P1, INO80, FKBP9, ZBTB33, DENND1B, ZNF17, WDFY3, KLF12, SOX4, ATP9A, ZMYM2, TRPM7, RAB33B, SLFN5, TMEM106B, MAP1A, ZNF549, ITSN2, ANKRD13C, SCYL3,
RSPRY1, FSBP, PIK3C2A, ARID2, PCNX1, KDM5A, PTPN4, PHC3, SOCS6, NSD3, CUL5, WASHC4, LNX2, DNAJB14, RAB3GAP2, POFUT3, SMARCAD1, TMEM184C, EBF1, BBS12, RAP2A, GNAQ, WDR11, AKAP11, BMPR2
